Organism: Homo sapiens
Source: Enrichr library Rare Diseases AutoRIF Gene Lists
Set type: genes associated with a disease
Resource: https://amp.pharm.mssm.edu/geneshot/

Genes (103):
- VIP (vasoactive intestinal peptide)
- FAP (fibroblast activation protein alpha)
- HFE (homeostatic iron regulator)
- HEXA (hexosaminidase subunit alpha)
- PPARGC1A (PPARG coactivator 1 alpha)
- HNF1A (HNF1 homeobox A)
- REN (renin)
- SMS (spermine synthase)
- ALAD (aminolevulinate dehydratase)
- CA2 (carbonic anhydrase 2)
- CDK2 (cyclin dependent kinase 2)
- LPO (lactoperoxidase)
- POMP (proteasome maturation protein)
- TFAM (transcription factor A, mitochondrial)
- HCCS (holocytochrome c synthase)
- GAN (gigaxonin)
- SLC15A2 (solute carrier family 15 member 2)
- POMC (proopiomelanocortin)
- HP (haptoglobin)
- CPOX (coproporphyrinogen oxidase)
- CHAT (choline O-acetyltransferase)
- CORT (cortistatin)
- CFP (complement factor properdin)
- CD4 (CD4 molecule)
- CBS (cystathionine beta-synthase)
- EPO (erythropoietin)
- HMBS (hydroxymethylbilane synthase)
- TERT (telomerase reverse transcriptase)
- PIP (prolactin induced protein)
- G6PD (glucose-6-phosphate dehydrogenase)
- ADM (adrenomedullin)
- PGP (phosphoglycolate phosphatase)
- CYP19A1 (cytochrome P450 family 19 subfamily A member 1)
- POLE (DNA polymerase epsilon, catalytic subunit)
- C3 (complement C3)
- OGG1 (8-oxoguanine DNA glycosylase)
- RELA (RELA proto-oncogene, NF-kB subunit)
- HLA-A (major histocompatibility complex, class I, A)
- AFP (alpha fetoprotein)
- ALAS1 (5'-aminolevulinate synthase 1)
- SSB (small RNA binding exonuclease protection factor La)
- UROD (uroporphyrinogen decarboxylase)
- SCD (stearoyl-CoA desaturase)
- ECD (ecdysoneless cell cycle regulator)
- MARS1 (methionyl-tRNA synthetase 1)
- MAG (myelin associated glycoprotein)
- UROS (uroporphyrinogen III synthase)
- PGC (progastricsin)
- POR (cytochrome p450 oxidoreductase)
- H2AX (H2A.X variant histone)
- PTX3 (pentraxin 3)
- AGA (aspartylglucosaminidase)
- AVPR2 (arginine vasopressin receptor 2)
- CYP1A1 (cytochrome P450 family 1 subfamily A member 1)
- MSC (musculin)
- HIF1A (hypoxia inducible factor 1 subunit alpha)
- PTH (parathyroid hormone)
- SHBG (sex hormone binding globulin)
- CASP3 (caspase 3)
- PML (PML nuclear body scaffold)
- AVP (arginine vasopressin)
- UCHL1 (ubiquitin C-terminal hydrolase L1)
- CYP2E1 (cytochrome P450 family 2 subfamily E member 1)
- STH (saitohin)
- TG (thyroglobulin)
- KY (kyphoscoliosis peptidase)
- PAPPA (pappalysin 1)
- DPAGT1 (dolichyl-phosphate N-acetylglucosaminephosphotransferase 1)
- SP1 (Sp1 transcription factor)
- DDC (dopa decarboxylase)
- ABO (ABO, alpha 1-3-N-acetylgalactosaminyltransferase and alpha 1-3-galactosyltransferase)
- BAD (BCL2 associated agonist of cell death)
- C2 (complement C2)
- FECH (ferrochelatase)
- CIC (capicua transcriptional repressor)
- ACR (acrosin)
- SPR (sepiapterin reductase)
- SARDH (sarcosine dehydrogenase)
- ALAS2 (5'-aminolevulinate synthase 2)
- CCS (copper chaperone for superoxide dismutase)
- AHR (aryl hydrocarbon receptor)
- PRKN (parkin RBR E3 ubiquitin protein ligase)
- FRY (FRY microtubule binding protein)
- CDK4 (cyclin dependent kinase 4)
- SDHD (succinate dehydrogenase complex subunit D)
- CRB3 (crumbs cell polarity complex component 3)
- TRIO (trio Rho guanine nucleotide exchange factor)
- MAK (male germ cell associated kinase)
- MSN (moesin)
- AIP (AHR interacting HSP90 co-chaperone)
- APOC2 (apolipoprotein C2)
- VPS11 (VPS11 core subunit of CORVET and HOPS complexes)
- SRI (sorcin)
- INS (insulin)
- EGFR (epidermal growth factor receptor)
- KIT (KIT proto-oncogene, receptor tyrosine kinase)
- BCR (BCR activator of RhoGEF and GTPase)
- DCC (DCC netrin 1 receptor)
- CPO (carboxypeptidase O)
- SELL (selectin L)
- MAL (mal, T cell differentiation protein (MAL blood group))
- SRD5A2 (steroid 5 alpha-reductase 2)
- PPOX (protoporphyrinogen oxidase)

Set: Acute intermittent porphyria
